Organism: Homo sapiens
Source: miEAA, NPInter mature

microRNAs (11):
hsa-miR-4257 hsa-miR-148b-3p hsa-miR-148a-3p hsa-miR-143-3p hsa-miR-4322 hsa-miR-1914-3p hsa-miR-1291 hsa-miR-152-3p hsa-miR-3125 hsa-miR-493-3p hsa-miR-219a-2-3p

microRNA set: FABP3
